Organism: Homo sapiens
Source: Gene Ontology annotations
Aspect: biological process
Evidence codes: IDA direct assay; IEA electronic annotation; ISS sequence or structural similarity

Genes annotated directly (6):
- ARTN (artemin): involved in, IEA
- CADM1 (cell adhesion molecule 1): involved in, IEA
- CRTAM (cytotoxic and regulatory T cell molecule): involved in, ISS; IEA
- GPR25 (G protein-coupled receptor 25): involved in, IDA PMID:39293486; IDA (part of chemokine-mediated signaling pathway) PMID:40279398
- NEDD9 (neural precursor cell expressed, developmentally down-regulated 9): involved in, ISS
- RET (ret proto-oncogene): involved in, ISS

Further genes annotated to more specific terms (4):
- CCR7 (C-C motif chemokine receptor 7)
- FUT4 (fucosyltransferase 4)
- FUT7 (fucosyltransferase 7)
- WNK1 (WNK lysine deficient protein kinase 1)

GO term: lymphocyte migration into lymphoid organs
The movement of a lymphocyte within the lymphatic system into lymphoid organs such as lymph nodes, spleen or Peyer's patches, and its subsequent positioning within defined functional compartments such as sites of cell activation by antigen.
Identifier: GO:0097021
Parent terms: is a lymphocyte migration
Child terms with annotated genes: lymphocyte migration into lymph node (4)
